PMC5873274-JOR-36-138-s003.docx-0-Top 50 Up Regulated Genes 2
Homo sapiens, Enrichr library Rummagene signatures

Study: PMC5873274
Set type: gene sets mined from supplementary tables of open-access papers
Resource: https://rummagene.com/

Labelled up (49):
ADM BNIP3 BPNT2 CASR CHRDL2 CHRNB3 CLXN COL11A2 COL9A2 COMP DRP2 FBLN7 FKBP9 GMEB1 HAPLN3 HAS2 IL17B LYRM7 ME1 NGEF NKX3-2 P3H2 PAPSS2 PCOLCE2 PGAM1
PGAM4 PLA2G10 PLCXD2 PLD3 PMP22 PPIF PPT2 PRELP SAMD4A SCRG1 SERINC5 SLC17A8 SLC1A1 SMPD3 SOX9 SQLE ST8SIA6 STEAP2 STK39 TFPI2 TSPAN13 TYSND1 UCMA WNK4
